dTMP catabolic process
Bos taurus, Gene Ontology annotations

The chemical reactions and pathways resulting in the breakdown of dTMP, deoxyribosylthymine monophosphate.

Identifier: GO:0046074
Synonyms: dTMP breakdown; dTMP catabolism; dTMP degradation
Parent terms: is a pyrimidine deoxyribonucleoside monophosphate catabolic process; is a pyrimidine deoxyribonucleotide catabolic process; is a dTMP metabolic process
Aspect: biological process
Evidence codes: IEA electronic annotation

Genes annotated directly (1):
- UPP2 (uridine phosphorylase 2): involved in, IEA
